response to insulin-like growth factor stimulus
Homo sapiens, Gene Ontology annotations

Any process that results in a change in state or activity of a cell or an organism (in terms of movement, secretion, enzyme production, gene expression, etc.) as a result of an insulin-like growth factor stimulus.

Identifier: GO:1990418
Parent terms: is a response to hormone
Aspect: biological process
Evidence codes: IEA electronic annotation; ISS sequence or structural similarity

Genes annotated directly (2):
- XBP1 (X-box binding protein 1): involved in, ISS
- AKT1 (AKT serine/threonine kinase 1): involved in, ISS

Genes annotated directly: involved in, IEA (4):
- BACE1 (beta-secretase 1)
- CASP3 (caspase 3)
- APP (amyloid beta precursor protein)
- PHEX (phosphate regulating endopeptidase X-linked)
